PHF2 (Homo sapiens): relations recorded in curated interaction databases

PHF2 interacts with APEX1 (BioGRID) [PMID 34079125]; ARID5B (IntAct) [PMID 21532585]; ASF1A (BioGRID) [PMID 34079125]; BIRC3 (BioGRID) [PMID 30948266]; BRD2 (BioGRID) [PMID 31753913]; BRD3 (BioGRID) [PMID 30554943]; CDC14B (IntAct/BioGRID) [PMID 27880917]; CENPA (BioGRID) [PMID 34079125]; CIT (BioGRID) [PMID 31586073]; COIL (BioGRID) [PMID 34079125]; CPNE3 (IntAct/BioGRID) [PMID 30021884]; CSNK2B (BioGRID) [PMID 35271311]; CUL3 (BioGRID) [PMID 35563538]; DDX23 (BioGRID) [PMID 34079125]; DHX40 (BioGRID) [PMID 34079125]; ESR1 (IntAct/BioGRID) [PMID 31527615]; ESR2 (BioGRID) [PMID 29509190]; FOXA1 (BioGRID) [PMID 27926873]; FTL (BioGRID) [PMID 33961781]; H2AZ1 (BioGRID) [PMID 35271311]; H2BC10 (IntAct/BioGRID) [PMID 25281560, 34079125]; H2BC21 (IntAct/BioGRID) [PMID 30021884, 35271311]; H2BC4 (IntAct/BioGRID) [PMID 25281560, 34079125]; H2BC6 (IntAct/BioGRID) [PMID 25281560, 34079125]; H2BC7 (IntAct/BioGRID) [PMID 25281560, 34079125].
PHF2 interacts with H2BC8 (IntAct/BioGRID) [PMID 25281560, 34079125]; H3-3A (BioGRID) [PMID 36089195]; H3-3B (BioGRID) [PMID 36089195]; H3-4 (BioGRID) [PMID 20953165]; H3C1 (BioGRID) [PMID 36089195]; H3C10 (BioGRID) [PMID 36089195]; H3C11 (BioGRID) [PMID 36089195]; H3C12 (BioGRID) [PMID 36089195]; H3C13 (BioGRID) [PMID 22294699]; H3C14 (BioGRID) [PMID 22294699]; H3C15 (BioGRID) [PMID 22294699]; H3C2 (BioGRID) [PMID 36089195]; H3C3 (BioGRID) [PMID 36089195]; H3C4 (BioGRID) [PMID 36089195]; H3C6 (BioGRID) [PMID 36089195]; H3C7 (BioGRID) [PMID 36089195]; H3C8 (BioGRID) [PMID 36089195]; H4C1 (BioGRID) [PMID 30804502]; H4C11 (BioGRID) [PMID 30804502]; H4C12 (BioGRID) [PMID 30804502]; H4C13 (BioGRID) [PMID 30804502]; H4C14 (BioGRID) [PMID 30804502]; H4C15 (BioGRID) [PMID 30804502]; H4C16 (BioGRID) [PMID 30804502]; H4C2 (BioGRID) [PMID 30804502].
PHF2 interacts with H4C3 (BioGRID) [PMID 30804502]; H4C4 (BioGRID) [PMID 30804502]; H4C5 (BioGRID) [PMID 30804502]; H4C6 (BioGRID) [PMID 30804502]; H4C8 (BioGRID) [PMID 30804502]; H4C9 (BioGRID) [PMID 30804502]; HDLBP (BioGRID) [PMID 36244648]; HNF1A (BIND) [PMID 14988562]; HNF4A (IntAct) [PMID 21532585]; HNRNPL (BioGRID) [PMID 28611215]; LARP7 (BioGRID) [PMID 29845934]; LHX2 (IntAct/BioGRID) [PMID 35140242]; LYN (BioGRID) [PMID 34079125]; MLXIPL (BioGRID) [PMID 34461288]; NOP56 (BioGRID) [PMID 34079125]; NR1H4 (IntAct) [PMID 21532585]; NR2C2 (BioGRID) [PMID 30463901]; NUP43 (BioGRID) [PMID 37689310]; PARP1 (BioGRID) [PMID 34079125]; POLR1E (BioGRID) [PMID 34079125]; POLR1G (BioGRID) [PMID 34079125]; RAF1 (BioGRID) [PMID 36244648]; RPL31 (BioGRID) [PMID 34079125]; RPS24 (BioGRID) [PMID 34079125]; RPS6 (BioGRID) [PMID 34079125].
PHF2 interacts with SH3GL2 (BIND) [PMID 14737190]; SLFN11 (BioGRID) [PMID 33536335]; SSRP1 (BioGRID) [PMID 35271311]; STAG2 (BioGRID) [PMID 31010829]; SUPT5H (BioGRID) [PMID 35271311]; SUZ12 (BioGRID) [PMID 31281901]; TIPARP (BioGRID) [PMID 35439318]; TNIP2 (BioGRID) [PMID 27609421]; TRIM67 (BioGRID) [PMID 36215168]; USP37 (BioGRID) [PMID 26299517]; VIRMA (BioGRID) [PMID 29507755]; VPS37A (BioGRID) [PMID 33961781]; ZNF330 (BioGRID) [PMID 34079125]; ZRANB1 (BioGRID) [PMID 35944360].
PHF2 is in a complex with ARID5B (IntAct) [PMID 14681455, 21532585, 36596360].